# ZNF586

Organism: Homo sapiens
Source: Harmonizome dataset Pathway Commons Protein-Protein Interactions
Set type: interacting protein
Association: protein-protein associations from low-throughput or high-throughput protein-protein interaction data
Measurement: association by data aggregation

zinc finger protein 586.  (NCBI Entrez Gene Database, 54807)

Genes (312):
FAM117B, ARID5B, MATN4, CCM2L, XKRX, NFIL3, TEX2, TRAK1, ATP6V1D, CSMD2, KIF12, ZBTB18, SBNO2, RUNX2, ITGAL, DPM1, HIRA, ZNF106, DDX47, RBFA, CROCC, PTBP1, FLNA, KARS1, LCN12,
DNAJB12, DACT1, NPC1L1, MRGBP, SH3RF1, PDS5B, CNTN5, LBX2, BRD10, CTBP1, SEC11C, AIFM2, FAF2, FZD10, CBFB, CNOT11, TMEM131L, MCF2L2, MRPL14, KALRN, DUSP15, GFPT1, BAHCC1, HADHB, MAGI1,
TNFRSF18, ZC3H18, KIAA0319, H1-1, ACACA, ALPK3, TRPM1, CDC26, HSPB1, CLSTN1, SQOR, HOXB5, ELFN1, ZFHX3, POLR3A, MUC5AC, RAD50, ATP5PO, AJAP1, ST6GALNAC6, LGALS7B, ETV6, CKAP4, CACNA1G, AHNAK2,
DIP2B, RPP30, MYC, GSK3B, DENND3, TNR, RRM1, OPHN1, ACACB, AP4B1, FN1, PGD, MCTP2, SNRPD2, ERBIN, TAF2, MIDEAS, H3-3A, RAB11FIP5, CALD1, KLF10, TDG, TUBA4A, POP4, LIMS1,
TXN, RPRD2, RFX7, ANLN, SMTN, MYO1D, SUCLG1, PFDN2, PALD1, MAP7D1, TRRAP, HNRNPC, MAST4, ZNF354B, CSF1, OBSCN, QPCTL, MRTFA, PREX2, PHF6, CHAF1B, ABCA9, TUBB3, TENM2, NOMO2,
CAVIN3, MIB1, DIRAS2, MTRF1, FZR1, ERP44, SYNE1, RBM10, NCOR1, DDX24, ZNF740, PRKAR1B, NRDC, ZC3H7B, FRMD6, UBC, PML, RPS2, MYO18A, WIPF1, SHE, TUBB6, RPS27L, PDLIM4, INSM1,
GABRR1, CDC42EP1, WDFY3, TMPRSS11A, NUP98, ARG1, NPR1, RAG1, PSMC1, MAP1A, HSD17B4, AHNAK, RPS16, SMARCA5, ZNF703, AGK, PLOD2, IL1B, SAMD9L, IGF2BP2, SUCLG2, PRG4, BPTF, RIMS2, CDV3,
UBA1, PKM, NCOR2, RRP1B, SDF4, HK1, GPR158, SGO2, FANCM, SNRPF, PDHA2, FERMT3, HOXA10, SDHA, NAIP, EXOSC1, PLEKHH1, TUFM, ABRA, H2AC4, CYP2U1, RPL26L1, SHANK2, IL16, BRWD1,
MCM4, FRMPD4, MAP3K7, POLG, KCNG3, CLEC11A, PITX2, RALGAPA1, CALCOCO2, TRAP1, GTF3C4, DYNLRB1, SERPINH1, UBA52, DENND6B, ABCA1, KMT2A, ABCB1, HNF4A, CDK5RAP2, PRR11, SACS, ZNF541, NAV3, TRABD2A,
PPA2, LRP1B, OTUD4, DYNC1LI1, UQCRFS1, MED12L, FOXC2, ARFGAP1, ADAMTS20, CENPV, EPC1, PPIP5K2, USP48, CNOT4, H2AZ1, PSMD2, RBM39, ETV3, PCBP2, MAP3K1, RPS21, SLC25A10, AGPAT1, NPTX2, TPH1,
DHX58, TNS2, MAX, CYBA, PPP2R3B, YAF2, MAGEB10, UBTF, LOX, PHF20, USP36, PRRC2A, RBFOX2, KANK2, ZZEF1, JUN, DNAH8, SPATA31H1, TPP1, CFAP91, USP10, MFHAS1, EP400, PLA2G4A, PSMA3,
H2BC14, XYLT1, FASTKD1, ARID4B, CTR9, ADNP, BUB1, TBL2, SIPA1L3, DDX51, TNPO1, LGALS1, MUC3A, PADI2, ACTC1, HCFC2, SETX, IMMT, CFL1, MAP3K5, ZBTB40, KIF20B, CEP55, ATM, CEP170,
SMYD4, SNX19, RUNX1, ATP5F1C, LUZP1, C4A, CPSF2, EHHADH, BICRA, GEMIN5, FOSL2, SMC6

Link: http://www.ncbi.nlm.nih.gov/gene/54807
